# PMC7659024-Supplemental Table 2.xlsx-Sheet1-GSE10667 Dn

Organism: Homo sapiens
Source: Enrichr library Rummagene signatures
Set type: gene sets mined from supplementary tables of open-access papers
Resource: https://rummagene.com/

Labelled down (105):
- ADRB1 (adrenoceptor beta 1)
- ADRB2 (adrenoceptor beta 2)
- AGER (advanced glycosylation end-product specific receptor)
- ANXA3 (annexin A3)
- ARC (activity regulated cytoskeleton associated protein)
- AUTS2 (activator of transcription and developmental regulator AUTS2)
- BDNF (brain derived neurotrophic factor)
- BEX1 (brain expressed X-linked 1)
- BEX2 (brain expressed X-linked 2)
- C8B (complement C8 beta chain)
- CA4 (carbonic anhydrase 4)
- CADM1 (cell adhesion molecule 1)
- CAMP (cathelicidin antimicrobial peptide)
- CAV1 (caveolin 1)
- CCK (cholecystokinin)
- CD160 (CD160 molecule)
- CDH13 (cadherin 13)
- CHRM3 (cholinergic receptor muscarinic 3)
- CLIC3 (CLIC family member 3)
- CLIC5 (CLIC family member 5)
- CNTN6 (contactin 6)
- COLEC10 (collectin subfamily member 10)
- CRTAC1 (cartilage acidic protein 1)
- CTNND2 (catenin delta 2)
- CYP3A43 (cytochrome P450 family 3 subfamily A member 43)
- CYP3A5 (cytochrome P450 family 3 subfamily A member 5)
- DAO (D-amino acid oxidase)
- DAPK2 (death associated protein kinase 2)
- DENND3 (DENN domain containing 3)
- DHRS2 (dehydrogenase/reductase 2)
- DLC1 (DLC1 Rho GTPase activating protein)
- DPP6 (dipeptidyl peptidase like 6)
- EDN1 (endothelin 1)
- EDNRB (endothelin receptor type B)
- EFR3B (EFR3 homolog B)
- EIF4E (eukaryotic translation initiation factor 4E)
- EMP2 (epithelial membrane protein 2)
- EPB41L5 (erythrocyte membrane protein band 4.1 like 5)
- F11 (coagulation factor XI)
- FAM107A (family with sequence similarity 107 member A)
- FUT1 (fucosyltransferase 1 (H blood group))
- GGT1 (gamma-glutamyltransferase 1)
- GGT2P (gamma-glutamyltransferase 2, pseudogene)
- GGT3P (gamma-glutamyltransferase 3 pseudogene)
- GGTLC1 (gamma-glutamyltransferase light chain 1)
- GGTLC2 (gamma-glutamyltransferase light chain 2)
- GGTLC3 (gamma-glutamyltransferase light chain family member 3)
- GPM6A (glycoprotein M6A)
- GRIA1 (glutamate ionotropic receptor AMPA type subunit 1)
- GRM8 (glutamate metabotropic receptor 8)
- HMGCS2 (3-hydroxy-3-methylglutaryl-CoA synthase 2)
- HSD17B6 (hydroxysteroid 17-beta dehydrogenase 6)
- KHDRBS2 (KH RNA binding domain containing, signal transduction associated 2)
- KIR2DL1 (killer cell immunoglobulin like receptor, two Ig domains and long cytoplasmic tail 1)
- KIR2DL2 (killer cell immunoglobulin like receptor, two Ig domains and long cytoplasmic tail 2)
- KIR2DL3 (killer cell immunoglobulin like receptor, two Ig domains and long cytoplasmic tail 3)
- KIR2DL4 (killer cell immunoglobulin like receptor, two Ig domains and long cytoplasmic tail 4)
- KIR2DL5A (killer cell immunoglobulin like receptor, two Ig domains and long cytoplasmic tail 5A)
- KIR2DL5B (killer cell immunoglobulin like receptor, two Ig domains and long cytoplasmic tail 5B)
- KIR2DP1 (killer cell immunoglobulin like receptor, two Ig domains pseudogene 1)
- KIR2DS1 (killer cell immunoglobulin like receptor, two Ig domains and short cytoplasmic tail 1)
- KIR2DS2 (killer cell immunoglobulin like receptor, two Ig domains and short cytoplasmic tail 2)
- KIR2DS3 (killer cell immunoglobulin like receptor, two Ig domains and short cytoplasmic tail 3)
- KIR2DS4 (killer cell immunoglobulin like receptor, two Ig domains and short cytoplasmic tail 4 (gene/pseudogene))
- KIR2DS5 (killer cell immunoglobulin like receptor, two Ig domains and short cytoplasmic tail 5)
- KIR3DL1 (killer cell immunoglobulin like receptor, three Ig domains and long cytoplasmic tail 1)
- KIR3DL2 (killer cell immunoglobulin like receptor, three Ig domains and long cytoplasmic tail 2)
- KIR3DL3 (killer cell immunoglobulin like receptor, three Ig domains and long cytoplasmic tail 3)
- KIR3DP1 (killer cell immunoglobulin like receptor, three Ig domains pseudogene 1)
- KIR3DS1 (killer cell immunoglobulin like receptor, three Ig domains and short cytoplasmic tail 1)
- LMTK1 (lemur tail kinase 1)
- LRRC36 (leucine rich repeat containing 36)
- LRRTM4 (leucine rich repeat transmembrane neuronal 4)
- NCR1 (natural cytotoxicity triggering receptor 1)
- NDRG4 (NDRG family member 4)
- NMUR1 (neuromedin U receptor 1)
- NOTCH4 (notch receptor 4)
- NXF3 (nuclear RNA export factor 3)
- OLFML2A (olfactomedin like 2A)
- PLA2G1B (phospholipase A2 group IB)
- PRX (periaxin)
- RGS9 (regulator of G protein signaling 9)
- RS1 (retinoschisin 1)
- S100A3 (S100 calcium binding protein A3)
- SEMA3E (semaphorin 3E)
- SGCG (sarcoglycan gamma)
- SH3GL2 (SH3 domain containing GRB2 like 2, endophilin A1)
- SH3GL3 (SH3 domain containing GRB2 like 3, endophilin A3)
- SLC14A1 (solute carrier family 14 member 1 (Kidd blood group))
- SLC39A8 (solute carrier family 39 member 8)
- SLC6A4 (solute carrier family 6 member 4)
- SLCO1A2 (solute carrier organic anion transporter family member 1A2)
- SOSTDC1 (sclerostin domain containing 1)
- SPOCK2 (SPARC (osteonectin), cwcv and kazal like domains proteoglycan 2)
- ST6GALNAC5 (ST6 N-acetylgalactosaminide alpha-2,6-sialyltransferase 5)
- STC1 (stanniocalcin 1)
- STXBP6 (syntaxin binding protein 6)
- TMEM100 (transmembrane protein 100)
- TMSB15A (thymosin beta 15A)
- TNNC1 (troponin C1, slow skeletal and cardiac type)
- TNNT1 (troponin T1, slow skeletal type)
- TSPAN13 (tetraspanin 13)
- VEGFA (vascular endothelial growth factor A)
- VEGFD (vascular endothelial growth factor D)
- VIPR1 (vasoactive intestinal peptide receptor 1)

Study: PMC7659024, GSE10667
